# membrane repolarization during ventricular cardiac muscle cell action potential

Organism: Sus scrofa
Source: Gene Ontology annotations
Aspect: biological process
Evidence codes: IEA electronic annotation

The process in which ions are transported across a membrane such that the ventricular cardiomyocyte membrane potential changes in the direction from the positive membrane potential at the peak of the action potential towards the negative resting potential.

Genes annotated directly: involved in, IEA (8):
KCNE1, SCN2B, KCNJ8, KCNH2, KCNE2, KCNE4, KCNQ1, KCNE5

Identifier: GO:0098915
Parent terms: is a membrane repolarization during cardiac muscle cell action potential; is a ventricular cardiac muscle cell membrane repolarization; part of ventricular cardiac muscle cell action potential
